Organism: Homo sapiens
Source: Enrichr library Rare Diseases AutoRIF Gene Lists
Set type: genes associated with a disease
Resource: https://amp.pharm.mssm.edu/geneshot/

Genes (23):
CD68, CERS3, CASP14, CAST, ALOXE3, ALOX15B, NTS, MAL, ALOX12B, CYP4F22, PNPLA1, SPINK5, STS, SDR9C7, GPI, TG, LOX, ABCA12, NIPAL4, SLC27A4, TGM1, ABHD5, LIPN

Gene list: Ichthyosiform erythroderma nonbullous congenital
